Relations of Homo sapiens CALML4 in MSigDB transcription factor motif sets, through Pathway Commons

CALML4 has its expression controlled by CEBPA.